# Cep350

Organism: Mus musculus
Source: miEAA, miRTarBase mature

microRNAs (4):
- mmu-miR-541-5p
- mmu-miR-30e-5p
- mmu-miR-7b-5p
- mmu-miR-26a-5p
